Gene list: PMC2761008__F2
Species: Homo sapiens
Database: Harmonizome dataset PFOCR Pathway Figure Associations 2023
Description: Minimum spanning tree of the network associated with cancer pathway genes (Pathway Figure Optical Character Recognition, )
Study: PMC2761008
Link: https://pfocr.wikipathways.org/figures/PMC2761008__F2.html
Set type: pathway

Genes (50):
ACTG2 APP ATM BCL2 CCNE2 CCNI CDC7 CDK2 CTSB CTSD CTSH DDB2 DGKZ GHR GLUL GRB2 HBEGF ID4 JAK2 KPNA2 MAFF MAPRE2 MEF2C MGLL MT2A
MYLK NGFR NRCAM PCNA PICALM PMM2 PRKAB2 RBL2 RELA RGS16 RGS2 RPL31 RPS6KA3 RUVBL2 SKIL SMAD2 SNCA SOD2 SOX4 SYNJ2 TBP TGFB2 TGFBR1 TOMM22 UBE2B
